Organism: Homo sapiens
Source: Orphanet rare diseases and associated genes

Associated genes (1):
- FAM111B (FAM111 trypsin like peptidase B): disease-causing germline mutation(s), PMID:24268661

Disease: Hereditary fibrosing poikiloderma-tendon contractures-myopathy-pulmonary fibrosis syndrome
Hereditary fibrosing poikiloderma-tendon contractures-myopathy-pulmonary fibrosis syndrome is a rare, genetic, hereditary poikiloderma syndrome characterized by early-onset poikiloderma (mainly on the face), hypotrichosis, hypohidrosis, muscle and tendon contractures with varus foot deformity, progressive proximal and distal muscle weakness in all extremities, and progressive pulmonary fibrosis. Mild lymphedema of the extremities, growth retardation, liver impairment, exocrine pancreatic insufficiency and hematologic abnormalities are additional variable features.
Identifier: ORPHA:221043
Parent terms: is a Hereditary poikiloderma; is a Non-dystrophic myopathy; is a Genetic interstitial lung disease; is a Primary interstitial lung disease specific to adulthood
